microRNA set: DERL2
Species: Homo sapiens
Database: miEAA, NPInter mature

microRNAs (37):
hsa-miR-103a-2-5p, hsa-miR-106a-3p, hsa-miR-106b-3p, hsa-miR-1224-3p, hsa-miR-142-3p, hsa-miR-151a-3p, hsa-miR-151b, hsa-miR-18a-3p, hsa-miR-18b-5p, hsa-miR-193b-3p, hsa-miR-199a-5p, hsa-miR-199b-5p, hsa-miR-20b-3p, hsa-miR-302a-3p, hsa-miR-302b-3p, hsa-miR-302d-3p, hsa-miR-302e, hsa-miR-3129-5p, hsa-miR-323a-3p, hsa-miR-324-3p, hsa-miR-328-3p, hsa-miR-338-3p, hsa-miR-372-3p, hsa-miR-373-3p, hsa-miR-519d-3p,
hsa-miR-520a-5p, hsa-miR-520b-3p, hsa-miR-520c-3p, hsa-miR-520d-5p, hsa-miR-520e-3p, hsa-miR-520f-3p, hsa-miR-526b-3p, hsa-miR-543, hsa-miR-5590-3p, hsa-miR-665, hsa-miR-744-3p, hsa-miR-93-3p
